# o-Cresolphthalein

Organism: Homo sapiens
Source: DSigDB
Evidence: PubChem bioassay activity

Targets (6):
- ADAM17 (ADAM metallopeptidase domain 17)
- BAZ2B (bromodomain adjacent to zinc finger domain 2B): Potency 50.1187 uM
- GFER (growth factor, augmenter of liver regeneration)
- GPR55 (G protein-coupled receptor 55)
- KCNK9 (potassium two pore domain channel subfamily K member 9)
- POLB (DNA polymerase beta): Potency 35.4813 uM
